Gene set: platelet activation
Species: Homo sapiens
Database: Harmonizome dataset GO Biological Process Annotations 2015
Description: A series of progressive, overlapping events triggered by exposure of the platelets to subendothelial tissue. These events include shape change, adhesiveness, aggregation, and release reactions. When carried through to completion, these events lead to the formation of a stable hemostatic plug. (Gene Ontology, GO_0030168)
Link: http://amigo.geneontology.org/amigo/term/GO:0030168
Set type: biological process

Genes (204):
A2M, ABCC4, ACTN1, ACTN2, ACTN4, ADAMTS13, ADRA2A, ADRA2B, ADRA2C, AKT1, ALB, ALDOA, APBB1IP, APOA1, APP, ARRB1, ARRB2, AXL, BCAR1, BLOC1S3, BRPF3, C1GALT1C1, CALU, CAP1, CD36,
CD40, CD40LG, CD63, CD9, CFD, CFL1, CLU, COL1A1, COL1A2, COL3A1, CRK, CSK, DAGLA, DAGLB, DGKA, DGKB, DGKD, DGKE, DGKG, DGKH, DGKI, DGKK, DGKQ, DGKZ, EGF,
ENTPD1, ENTPD2, F13A1, F2, F2R, F2RL2, F2RL3, F5, F8, FCER1G, FGA, FGB, FGG, FLNA, FN1, FYN, FZD6, GAS6, GNA11, GNA12, GNA13, GNA14, GNA15, GNAI1, GNAI2,
GNAI3, GNAQ, GNAT3, GNB1, GNG2, GP1BA, GP1BB, GP5, GP6, GP9, GRB2, HABP4, HGF, HRG, HSPA5, IGF1, IGF2, IL6, ITGA2B, ITGB3, ITPR1, ITPR2, ITPR3, KNG1, LAMP2,
LAT, LCK, LCP2, LEFTY2, LYN, MAPK1, MAPK14, MAPK3, MERTK, MGLL, MMRN1, MPL, P2RX1, P2RY1, P2RY12, PDGFA, PDGFB, PDPK1, PECAM1, PF4, PFN1, PIK3CA, PIK3CB, PIK3CG, PIK3R1,
PIK3R5, PIK3R6, PLA2G4A, PLCG2, PLEK, PLG, PLSCR1, PPBP, PPIA, PRKCA, PRKCB, PRKCD, PRKCE, PRKCG, PRKCH, PRKCQ, PRKCZ, PROS1, PSAP, PTK2, PTPN1, RAC1, RAC2, RAF1, RAP1A,
RAP1B, RAP2B, RAPGEF3, RAPGEF4, RASGRP1, RASGRP2, RHOA, RHOB, RHOG, SAA1, SCG3, SELP, SERPINA1, SERPINE1, SERPINF2, SERPING1, SHC1, SOD1, SOS1, SPARC, SRC, SRF, SRGN, STX4, STXBP3,
SYK, TBXA2R, TF, TGFB1, TGFB2, TGFB3, THBS1, THPO, TIMP1, TLN1, TMSB4X, TREML1, TRPC3, TRPC6, TRPC7, TTN, TUBA4A, TYRO3, VAV1, VAV2, VAV3, VCL, VEGFA, VEGFB, VEGFC,
VEGFD, VWF, WDR1, YWHAZ
